negative regulation of monocyte extravasation
Rattus norvegicus, Gene Ontology annotations

Any process that stops, prevents or reduces the frequency, rate or extent of monocyte extravasation.

Identifier: GO:2000438
Parent terms: is a negative regulation of cellular extravasation; is a negative regulation of mononuclear cell migration; is a regulation of monocyte extravasation
Regulates: negatively regulates monocyte extravasation
Aspect: biological process
Evidence codes: IEA electronic annotation; ISO sequence orthology; ISS sequence or structural similarity

Genes annotated directly (2):
- Mir146a (microRNA 146a): acts upstream of, ISO
- Plcb1 (phospholipase C beta 1): involved in, ISS; IEA; ISO
